Relations of Homo sapiens TMEM151A in MSigDB transcription factor motif sets, through Pathway Commons

TMEM151A has its expression controlled by BACH1; CBFA2T2; CBFA2T3; GATA1; JUN; MAZ; NFE2; NFE2L2; PAX4; RUNX1; SREBF1; TCF3; ZEB1; ZIC1.